GO term: regulation of hematopoietic progenitor cell differentiation
Species: Homo sapiens
Database: Gene Ontology annotations
Description: Any process that modulates the frequency, rate or extent of hematopoietic progenitor cell differentiation.
Identifier: GO:1901532
Synonyms: regulation of haematopoietic progenitor cell differentiation; regulation of haemopoietic progenitor cell differentiation; regulation of hemopoietic progenitor cell differentiation
Parent terms: is a regulation of cell differentiation
Regulates: regulates hematopoietic progenitor cell differentiation
Child terms with annotated genes: negative regulation of hematopoietic progenitor cell differentiation (13); positive regulation of hematopoietic progenitor cell differentiation (6); regulation of hematopoietic stem cell differentiation (16); regulation of myeloid progenitor cell differentiation (3); regulation of lymphoid progenitor cell differentiation (10)
Aspect: biological process
Evidence codes: IEA electronic annotation; IMP mutant phenotype; ISS sequence or structural similarity

Genes annotated directly (2):
- EIF2AK2 (eukaryotic translation initiation factor 2 alpha kinase 2): involved in, ISS; IEA
- PDCD2 (programmed cell death 2): involved in, IMP (occurs in common myeloid progenitor, CD34-positive) PMID:22922207

Further genes annotated to more specific terms (32):
ABL1, ANKLE1, DHX36, DPF2, FLCN, FNIP1, FOXC1, HES1, HES5, HSPA9, ITCH, KAT5, KITLG, METTL14, METTL3, MIXL1, MYB, N4BP2L2, NFE2L2, NOTCH1, NUDT21, OSM, PCID2, PRKDC, PUS7,
SETD1A, SPI1, TCF15, TMSB4X, YTHDF2, ZBTB1, ZNHIT1
